Compound: Nobiletin
Species: Homo sapiens
Database: DSigDB
Evidence: ChEMBL activity

Targets (1):
- CYP3A4 (cytochrome P450 family 3 subfamily A member 4): Potency 25118.9 nM
